Organism: Homo sapiens
Source: ChEA3 tissue library, pancreas
Content: genes co-expressed with the factor in samples of this tissue

Co-expressed genes (300):
MAPK9, RP11-775L16.1, SLC7A15P, LELP1, ADAM6, DNAJB8, DNM1P34, CKBP1, PATE2, RP11-285M22.2, REXO1L1P, RP11-554D14.1, ROCK1P1, AC009299.4, SLC22A12, NPAP1P4, RP11-19P22.7, CICP20, LRTM2, SPPL2C, RP11-548K12.5, DUX4L33, SPATA31D4, RP11-536C10.21, CABP2,
SERPINA13P, SUCLG2P4, RP11-505K1.1, RP11-10O17.1, AC008132.13, TCP10L3, RILPL2, OR11A1, DNM1P51, HTR3D, MED9, ST8SIA1, SPATA31E1, PLCG2, CSKMT, PPP1R26P3, FKRP, RP11-395L14.13, MOXD2P, USP17L23, GAPDHP53, KRT71, USP17L2, CT476828.20, DUX4L26,
SPATA31E2P, TTC7B, CAPS2, FCGR2A, RP5-947P14.2, DUX4L45, OR2W5, PTCH2, CHAT, BX004987.1, OPN1LW, RP3-359N14.1, SACK1A, REXO1L6P, LRRTM4, GADL1, RP11-536C10.14, FAM90A12, RP11-726G1.1, TBC1D29P, SIGLEC21P, S1PR3, CDH8, RP11-766F14.2, DNAH11,
ELK1P1, SLC14A2, GJA8, KIAA2012, KYNU, DUX4L46, ERVW-1, MS4A4E, KIR3DL3, ZAN, ZNF562, OR2T5, AC105342.1, NTRK3, CCDC125, DLGAP2, CNN2P7, RP11-583F24.4, PRAMEF30P, USP17L9P, GRAMD4P1, LINC02898, PLA2G2F, ZIC4, KLF8,
RP11-12A20.6, TBC1D28, CYB5R4, C4BPB, KCNB1, RP11-74K11.1, RIMBP3, OR2T3, C12orf60, AC005034.2, ALG11, NOBOX, KIN, RP5-1000K24.2, AZGP1P1, STK33, SMAD2, WDR31, RP11-402K9.1, ADH4, TTC34, TLR12P, PRR30, OTOG, GOLGA8F,
CHP2, PCSK5, CYB5R5, KLK3, APOL4, NEGR1, RP11-432M8.5, RP11-546B8.6, RP11-823P9.3, NPAP1P6, MYOD1, RGR, SLC22A20P, SPATA31A3, FGF13, GTF2IP13, PPY2P, RP11-232A1.2, DUX4L16, KLRD1, CICP8, DUX4L19, WDR89, CECR7, LECT2,
RP11-794P6.2, KIR3DX1, PATE4, AE000660.4, KLHL33, MED15P1, AL023806.1, SPATA31D5P, FYB2, CFAP92, DUX4L17, DUX4L34, TPH2, GARIN3, CLEC18C, FAM8A2P, AKR1B15, WTIP, CLEC18A, ZNF200, FEM1A, CICP11, LILRB5, PPIP5K2, POU2AF1,
PRNT, PRB4, ZNF670-ZNF695, AMDHD1, ACSM2A, MYORG, ZNF705G, MCF2L2, OR4B1, RP11-395C17.1, SIGLEC29P, FAM27E3, CYP11B2, RP11-583F24.3, CT476828.21, CT476828.5, SHC4, DYNAP, OR2H1, MED15P7, RP5-1063M23.3, SPATA31A7, CETN1, ANHX, RP13-580B18.2,
SLCO1A2, VSX2, HLA-L, SLC22A25, TAF1D, ANTXRL, SMG1P7, ANKRD20A19P, ACSM5P1, RP11-74M13.4, LMAN1L, GRIN2B, FLYWCH1P1, BIN2P2, E2F4P1, AC008072.1, AC127383.1, LPA, TMEM107, SPATA31B1P, EPS15P1, USP17L7, ZC3H11D, CLN5, ZNF470,
TUBB8P5, RP11-56P9.10, RP11-822E23.6, KRT3, POM121L3P, CSHL1, KCNV1, ANKLE1, CMSS1, GRAMD4P2, SLC2A5, ZNF646P1, TOR1AIP2, ACTL7B, FEM1AP3, RP11-69H7.2, HTRA4, USP6, DRC11L, INO80C, CABP1, SHANK1, ABCD1P2, PCDHA4, MTO1,
SYNPO2L, MTCO1P1, FAM182B, CLEC4E, RP11-104C4.2, SIRPB1, HNRNPA1P54, C1QTNF9, AQP7, TBC1D3P5, KRT28, TPRX2, PCARE, IGFL4, MRPS5, STARP1, NUP210P1, RP11-989E6.11, MTRFR, BPIFB4, H1-4, PHKG1P2, FP325317.1, TOGARAM2, CCDC144NL,
FAM169BP, KNCN, MFRP, UBQLN4P2, OR9G2P, TEX9, FTO, ST6GALNAC2P1, ARL17A, RP11-124L9.2, NKAIN1P1, SLC6A6P1, C4orf50, OR2M1P, IL6RP1, CICP4, GOLGA8R, CFAP69, B4GALNT2, OR4K3, VN1R4, CES3, OR7E94P, GALR1, BPIFA3

Transcription factor: DMRTB1 (DMRT like family B with proline rich C-terminal 1)
